Gene set: rack-1
Species: Caenorhabditis elegans
Database: WormEnrichr library PPI Hubs BioGRID 2018
Set type: interaction partners of the named gene

Genes (9):
- ess-2 (Splicing factor ESS-2)
- dnc-2 (putative dynactin subunit 2)
- pgm-2 (PGM_PMM_I domain-containing protein;Phosphoglucomutase-2)
- sma-4 (Dwarfin sma-4;MH2 domain-containing protein)
- unc-115 (Actin-binding lim zn-finger protein limatin involved in axon guidance)
- pacs-1 (Phosphofurin acidic cluster sorting protein 2)
- mig-15 (Serine/threonine-protein kinase mig-15)
- thoc-2 (THO complex subunit 2)
- ugt-41 (glucuronosyltransferase)
